Organism: Homo sapiens
Source: Enrichr library CellMarker Augmented 2021
Set type: marker genes of a cell type
Resource: http://biocc.hrbmu.edu.cn/CellMarker/

Genes (100):
ARHGEF16 B3GALT5 C1orf210 CAMSAP3 CAPN13 CBLC CD24 CDH1 CDH3 CDS1 CGN CKMT1A CKMT1B CLDN3 CLDN4 CLDN6 CLDN7 CRABP1 CXADR DNALI1 DSG2 EFNA2 ELF3 ENTPD8 EPB41L4B
EPCAM ERBB2 ERBB3 ESRP1 ESRP2 FBN3 FGFR2 FGFR3 FNBP1L FOXA3 FRAS1 FUT3 FZD5 GOLT1A GPRIN2 GRB7 GRHL2 HSD11B2 IGFBP2 IGSF3 IGSF9 IRF6 KIF12 KLHDC7A KRT19
KRT8 LAD1 MAGI1 MAL2 MAPK15 MARVELD3 MDFI MDK MMP15 MSI1 MYCN MYH14 MYO5B OCLN OVOL2 PHOX2A PKP2 PLCH1 PLEKHA6 PLEKHH1 PLS1 PROM1 PRR15 PRSS8 PTPRF
RAB17 RAB25 RBBP8NL RBP1 RHPN2 S100A14 SACK1B SCNN1A SHANK2 SHROOM3 SLC44A3 SLC44A4 SOWAHB SYT13 TMEM125 TMPRSS2 TOX3 TSPAN6 USH1C VANGL2 VTCN1 VWA1 WFDC2 WNK2 YBX2

Set: Progenitor cell:Skin
